Organism: Macaca mulatta
Source: Gene Ontology annotations
Aspect: biological process
Evidence codes: IEA electronic annotation

Genes annotated directly: involved in, IEA (4):
PDCD1 CLEC12A COL3A1 FOXP3

Further genes annotated to more specific terms (129):
ACOD1, AHR, ANXA1, ARG1, ARG2, ARRB2, ASCL2, ATG12, ATG5, C14H11orf91, C4BPA, C4BPB, CACTIN, CCR2, CD160, CD274, CD300A, CD46, CD59, CD69, CD80, CEP63, CLEC12B, CLU, CR1,
CR1L, CR2, DCST1, DDX39A, DHX58, DRD2, DTX4, EIF4E2, ENPP3, FAM3A, FER, FGR, FOXJ1, FYN, GIGYF2, GRB2, GRN, HAVCR2, HFE, IFI16, IFNB1, IFNL1, IL2, IL27RA, IL33,
IL33R, IL4I1, INPP5D, INS, IRAK3, ISG15, KLRC1, KLRD1, LAG3, LILRB1, LOC714190, LOXL3, LYAR, MAMU-E, MAMU-F, MAPK3, METTL3, MKRN2, MMP12, MUL1, NCKAP1L, NECTIN2, NECTIN4, NLRC3, NLRC5,
NLRP4, NLRP6, NMI, OAS1, OAS3, OTOP1, PARP1, PARP14, PARP3, PRKAR1A, PRKAR1B, PRKAR2A, PRKAR2B, PSMA1, PSMB4, PTPN2, PTPN6, PTPRC, PVR, RC3H1, RC3H2, SAMHD1, SERPINB9, SERPING1, SFN,
SMAD7, SOCS5, SPI1, SPINK5, SRC, STAT2, STAT5A, TBX21, TGFB1, TIGIT, TNFAIP3, TNFRSF14, TRAFD1, TREM2, TREX1, TRIM21, TTLL12, TYRO3, UFL1, USP15, USP18, USP38, USP5, VSIG4, YES1,
YTHDF2, YWHAZ, ZC3H12A, ZDHHC18

GO term: negative regulation of immune response
Any process that stops, prevents, or reduces the frequency, rate or extent of the immune response, the immunological reaction of an organism to an immunogenic stimulus.
Identifier: GO:0050777
Synonyms: down regulation of immune response; down-regulation of immune response; downregulation of immune response
Parent terms: is a negative regulation of immune system process; is a negative regulation of response to stimulus; is a regulation of immune response
Regulates: negatively regulates immune response
Child terms with annotated genes: negative regulation of adaptive immune response (43); negative regulation of type 2 immune response (10); negative regulation of immune response to tumor cell (10); negative regulation of inflammatory response to antigenic stimulus (13); negative regulation of humoral immune response (13); negative regulation of mast cell activation involved in immune response (4); negative regulation of eosinophil degranulation (1); negative regulation of neutrophil degranulation (1); negative regulation of memory T cell differentiation (1); negative regulation of T-helper cell differentiation (13); negative regulation of innate immune response (68); negative regulation of T cell activation via T cell receptor contact with antigen bound to MHC molecule on antigen presenting cell (2)
